fatty acid beta-oxidation
Macaca mulatta, Gene Ontology annotations

A fatty acid oxidation process that results in the complete oxidation of a long-chain fatty acid. Fatty acid beta-oxidation begins with the addition of coenzyme A to a fatty acid, and occurs by successive cycles of reactions during each of which the fatty acid is shortened by a two-carbon fragment removed as acetyl coenzyme A; the cycle continues until only two or three carbons remain (as acetyl-CoA or propionyl-CoA respectively).

Identifier: GO:0006635
Parent terms: is a fatty acid catabolic process; is a fatty acid oxidation
Child terms with annotated genes: fatty acid beta-oxidation using acyl-CoA dehydrogenase (9); fatty acid beta-oxidation using acyl-CoA oxidase (6)
Aspect: biological process
Evidence codes: IBA biological aspect of ancestor; IEA electronic annotation; ISS sequence or structural similarity

Genes annotated directly (1):
- ADIPOQ (adiponectin, C1Q and collagen domain containing): involved in, ISS

Genes annotated directly: involved in, IEA (18):
CPT1B, ACOX1, CPT1A, CPT1C, ECH1, SLC27A2, BDH2, CROT, HSD17B10, ACAD11, ACAD10, PPARD, HNRNPL, ACADVL, ACOX3, ACOX2, SLC25A17, ACADM

Genes annotated directly: involved in, IBA; IEA (6):
- HSD17B4 (hydroxysteroid 17-beta dehydrogenase 4)
- HADHB (hydroxyacyl-CoA dehydrogenase trifunctional multienzyme complex subunit beta)
- ACAA1 (acetyl-CoA acyltransferase 1)
- DECR1 (2,4-dienoyl-CoA reductase 1)
- HADH (hydroxyacyl-CoA dehydrogenase)
- PEX2 (peroxisomal biogenesis factor 2)

Genes annotated directly: involved in, IEA; IBA (7):
ABCD1 CPT2 HADHA EHHADH ABCD3 ECHS1 ABCD2

Genes annotated directly: involved in, IBA (8):
ECHDC1 ECI2 ECHDC2 ECI1 F7CFF5 ACAA2 ABCD4 AUH

Further genes annotated to more specific terms (6):
GCDH ETFB ETFA ACADS CRAT ETFDH
